Organism: Mus musculus
Source: MSigDB 2026.2.Mm, GO biological process

Members (7):
- Enpp1 (ectonucleotide pyrophosphatase/phosphodiesterase 1)
- Entpd7 (ectonucleoside triphosphate diphosphohydrolase 7)
- Smpdl3a (sphingomyelin phosphodiesterase, acid-like 3A)
- Itpa (inosine triphosphatase (nucleoside triphosphate pyrophosphatase))
- Entpd3 (ectonucleoside triphosphate diphosphohydrolase 3)
- Dctpp1 (dCTP pyrophosphatase 1)
- Enpp3 (ectonucleotide pyrophosphatase/phosphodiesterase 3)

Gene set: GOBP_NUCLEOSIDE_TRIPHOSPHATE_CATABOLIC_PROCESS
nucleoside triphosphate catabolic process
Exact source: GO:0009143
